Organism: Rattus norvegicus
Source: Gene Ontology annotations
Aspect: molecular function
Evidence codes: IBA biological aspect of ancestor; IDA direct assay; IEA electronic annotation; IPI physical interaction; ISO sequence orthology; ISS sequence or structural similarity

Genes annotated directly (25):
- Adcy8 (adenylate cyclase 8): enables, IDA PMID:22976297
- Adrb2 (adrenoceptor beta 2): enables, IPI with Ppp2ca (occurs in prefrontal cortex) PMID:20395454
- Akap6 (A-kinase anchoring protein 6): enables, IDA (occurs in heart) PMID:11590243
- Akt1 (AKT serine/threonine kinase 1): enables, IPI with Ppp2ca PMID:11884620
- Ankle2 (ankyrin repeat and LEM domain containing 2): enables, ISS; IBA; ISO
- Arpp19 (cAMP-regulated phosphoprotein 19): enables, ISS; ISO
- Cacna1b (calcium voltage-gated channel subunit alpha1 B): enables, IPI with Ppp2ca PMID:15728831
- Cacna1c (calcium voltage-gated channel subunit alpha1 C): enables, IPI with Ppp2ca PMID:16519540; IPI with Ppp2cb PMID:16519540
- Cpd (carboxypeptidase D): enables, IPI with Ppp2ca PMID:15918796
- Eif4ebp1 (eukaryotic translation initiation factor 4E binding protein 1): enables, IPI with Ppp2ca PMID:16899564
- Ensa (endosulfine alpha): enables, ISS
- Foxo1 (forkhead box O1): enables, ISS; IEA; ISO
- Grin3a (glutamate ionotropic receptor NMDA type subunit 3A): enables, IDA PMID:15194871
- Hmgcr (3-hydroxy-3-methylglutaryl-CoA reductase): enables, IPI with Ppp2ca PMID:18031790
- Igbp1 (immunoglobulin binding protein 1): enables, IPI with Ppp2ca PMID:15918796
- Mapt (microtubule-associated protein tau): enables, IPI with Ppp2ca, Ppp2r2a PMID:11032905
- Ppp2ca: enables, IPI with Ppp2r2a PMID:11032905; IDA PMID:11884620
- Ppp2r2a: enables, IPI with Ppp2ca PMID:11032905
- Ptpn1: enables, IPI with Ppp2ca PMID:17897622
- Rps6kb1 (ribosomal protein S6 kinase B1): enables, IPI with Ppp2ca PMID:16899564
- Shc1 (SHC adaptor protein 1): enables, IDA PMID:11884620; IPI with Ppp2ca PMID:11884620
- Slc6a3 (solute carrier family 6 member 3): enables, IPI with Ppp2ca PMID:20035724
- Stat1 (signal transducer and activator of transcription 1): enables, IPI with Ppp2ca PMID:17084018
- Stat4 (signal transducer and activator of transcription 4): enables, IPI with Ppp2ca PMID:17084018
- Vim (vimentin): enables, IDA PMID:10906761

Genes annotated directly: enables, ISO (10):
Smg7, Pabir1, Bod1, Sphk1, Dab2ip, Bcl2, Cttnbp2nl, Tp53, Strn, Ptpa

Genes annotated directly: enables, IEA; ISO (6):
- Strn3 (striatin 3)
- Ppme1
- Strn4 (striatin 4)
- Mfhas1 (multifunctional ROCO family signaling regulator 1)
- Gna12 (G protein subunit alpha 12)
- Smg5 (SMG5 nonsense mediated mRNA decay factor)

GO term: protein phosphatase 2A binding
Binding to protein phosphatase 2A.
Identifier: GO:0051721
Parent terms: is a protein phosphatase binding
